Organism: Homo sapiens
Source: Harmonizome dataset TISSUES Text-mining Tissue Protein Expression Evidence Scores
Set type: tissue
Association: protein-tissue associations from automated text-mining of biomedical literature
Measurement: association by text-mining

Genes (351):
CSN1S1, MGAM, TRDN, INS, MTHFD1L, SLC7A5P2, SCD, TMEM68, RAB3D, HP, HPR, SLC16A1, PER1, KIR2DL3, PER2, KIR2DL1, IFITM2, PER3, GH1, SH3BP5, CHRFAM7A, OMD, OR6B1, IGF1, ALB,
JRK, PARL, PC, EXOSC9, GOT1, SLC14A1, MDH2, GCG, MDH1, BLOC1S4, BDH1, TIGD1, GOT2, AMY2A, MAGT1, ME2, UCHL3, ATE1, ALPG, ALPL, ALPP, HDAC4, ME1, NAA30, SOCS5,
LAP3, DUSP26, NAP1L2, BPIFB4, XKR4, ACAT1, GGT1, SLC14A2, GFM2, GNGT1, NKAIN2, GLUD2, PLAC8, BPIFB3, HMGCS2, TRIT1, FFAR2, SLC16A13, RAPGEF5, P3H4, SLC16A4, LBP, GLUL, SLC16A3, TKT,
PIMREG, PSMB1, TSFM, NOC2L, GLUD1, FASN, NIT2, RPS23, SPTSSB, THRSP, CDIP1, SLC35B4, XYLB, LRP10, CA5A, ME3, LXN, BPIFA2, GPHRB, BMS1, GIN1, SLC43A2, MIXL1, GLP2R, SCAP,
GPHRA, SLC16A7, PCBP4, LYZ, CP, GPR83, TNRC6A, TPD52, NT5C2, RNF34, HTRA2, TST, SRPX2, PSMD13, RPS19BP1, CPT1A, ACACA, HMGCS1, EFL1, VTA1, TLR10, PTOV1, NDUFV2, LEP, OTC,
EIF3K, NAT8, SLC34A2, MMUT, DNAH8, NAALAD2, CHRM2, FGD1, LMO7, CFB, GAST, SLC16A6, KDM2B, CA3, SSX2IP, DECR1, NPY, GPAT4, MED25, ATP6V0A1, SLC27A5, G6PC1, SLC5A11, CA5B, TPD52L1,
VIP, IMPA1, GGT2P, MT4, PGLYRP1, RAI14, DERA, ACLY, HPCAL1, FEN1, ASS1, LRBA, ACTR3, CNDP2, PYGB, PYGL, LUM, GHRL, CAT, TRIO, PYGM, A4GALT, ACAT2, GPD1, SLC60A2,
AJAP1, PTPN9, CTSC, LPL, PRKAG2, SLC26A3, CAND1, FUS, MANBA, CA14, CA8, SORD, NYX, B4GALNT2, SREBF1, POLG, LCT, UCP1, ZAN, ASL, CCK, VILL, NKX3-1, CTRB2, LYPLA1,
PRSS58, IGF1R, ZBTB20, GCSH, AQP10, MMD, PGF, TRPM7, LRRC25, HMGCL, CTRB1, ATG3, CA6, GREM2, DGAT1, CA7, CA12, CRCP, GRB2, INF2, CR2, FAIM2, LRP4, IGFBP5, S100G,
CLN6, MCM8, SLC5A2, ST8SIA2, CAD, PPARA, CA1, SRI, CCDC34, SUCLG1, SEMA4A, EPGN, GYPA, IGFBP6, SIX1, GPX5, BSG, IDH2, GPX4, GLE1, FOXD2, GPX1, PRDX6, ATP1A4, DCLRE1C,
CA13, AARS1, VIM, USP9X, PPP1R17, KDELR1, ATP5F1B, MMP25, PDZD4, SLC22A5, GNPDA1, PERP, TAC1, NDUFB8, SLC9A2, CHRM4, TCHH, INSIG2, CLDN1, POLR2A, CARTPT, ELAVL3, CLDN7, CTPS1, BCAT1,
GPAM, ELOVL2, SIGIRR, ACO2, SCGB2A1, RCOR1, DPP4, BCAT2, TECR, AADAT, CLEC3A, GALR3, SCN2A, BMP8B, BHLHE40, NPY2R, PTHLH, NPS, BPI, PHLPP1, BACE2, PARVA, SLC28A2, ALLC, PMP2,
BOLL, CLEC2B, BTD, CLEC10A, STK38, BHLHE41, PNMA2, SCAI, ITGA2, AASDHPPT, KNL1, ATP1A1, ESD, SLC26A6, SLC9A1, BCO1, ATP11A, ESRRA, EP300, AQP8, AQP7, PYCR1, SIX2, ALDH1A1, CPA6,
GPANK1, HADH, DSG1, PKN1, GPX3, CPB1, ATP2C1, CLDN4, PPARD, P4HB, PAK1, DSPP, NR0B1, IGFBP3, AQP3, CREBBP, COX5A, CA9, LRP5, SERPINH1, FSCN1, AGRP, HSPA8, NFE2L2, GBA1,
OXTR

Gene set: rumen
The large first compartment of the stomach of a ruminant in which cellulose is broken down by the action of symbiotic microorganisms. (BRENDA Tissue and Enzyme Source Ontology, BTO_0001194)
